# serine phosphorylation of STAT protein (GO:0042501)

Organism: Homo sapiens
Source: miEAA, GO Annotations indirect mature

microRNAs (47):
- hsa-miR-1250-3p
- hsa-miR-27b-3p
- hsa-miR-190a-3p
- hsa-miR-5696
- hsa-miR-101-3p
- hsa-miR-6818-5p
- hsa-miR-1285-5p
- hsa-miR-215-5p
- hsa-miR-6822-3p
- hsa-miR-574-5p
- hsa-miR-181b-5p
- hsa-miR-181a-5p
- hsa-miR-199b-5p
- hsa-miR-6865-5p
- hsa-miR-944
- hsa-miR-23a-3p
- hsa-miR-135a-3p
- hsa-miR-4446-3p
- hsa-miR-92b-3p
- hsa-miR-1304-3p
- hsa-miR-545-3p
- hsa-miR-409-3p
- hsa-miR-513a-5p
- hsa-miR-3120-3p
- hsa-miR-192-5p
- hsa-miR-3682-5p
- hsa-miR-153-5p
- hsa-miR-5088-5p
- hsa-miR-181c-5p
- hsa-miR-27a-3p
- hsa-miR-216a-5p
- hsa-miR-6802-5p
- hsa-miR-5692a
- hsa-miR-5011-5p
- hsa-miR-6741-3p
- hsa-miR-3622b-5p
- hsa-miR-3121-3p
- hsa-miR-579-3p
- hsa-miR-3158-3p
- hsa-miR-1253
- hsa-miR-6770-5p
- hsa-miR-1277-5p
- hsa-miR-548c-3p
- hsa-miR-6815-5p
- hsa-miR-6867-5p
- hsa-miR-664b-3p
- hsa-miR-6800-5p
